# response to iron ion starvation

Organism: Macaca mulatta
Source: Gene Ontology annotations
Aspect: biological process
Evidence codes: IBA biological aspect of ancestor; IEA electronic annotation

Any process that results in a change in state or activity of a cell or an organism (in terms of movement, secretion, enzyme production, gene expression, etc.) as a result of a starvation stimulus, deprivation of iron ion.

Genes annotated directly (3):
- HFE (homeostatic iron regulator): involved in, IBA
- DELE1 (DAP3 binding cell death enhancer 1): involved in, IEA
- EIF2AK1 (eukaryotic translation initiation factor 2 alpha kinase 1): involved in, IEA

Identifier: GO:1990641
Parent terms: is a response to metal ion starvation
